Gene list: OAW42-ovary
Species: Homo sapiens
Database: Enrichr library Achilles fitness
Set type: genes whose shRNA knockdown changes the fitness of a cancer cell line more than in other lines
Resource: http://www.broadinstitute.org/achilles

Fitness increased (162):
AADAC, AANAT, ABCC3, ADAMTS18, ADAMTS6, ADD1, ANOS1, ANXA1, AP1S2, AQP3, ARG1, ARID1A, ARL13B, ARL3, ATP2A2, BACH2, BAZ2B, CABP1, CALML3, CCL21, CCL25, CD3G, CD47, CDA, CDC37,
CDH3, CDH7, CELSR1, CHN2, CLEC3B, COX8A, CRLF3, CX3CL1, CYP3A7, CYP3A7-CYP3A51P, DCLRE1B, DDAH1, DELEC1, DLAT, DLG4, DLL3, DYNLL1, EFEMP1, EPB41L1, EPHA4, ERBIN, ERF, EXOC2, F2, FGD5,
FRAT1, GALNT18, GALNT7, GALNTL5, GNA11, GRIK3, GTF2A2, HCFC2, HNRNPH3, HOXB8, IFNL2, IFNL3, IGF2R, IMPG2, INMT, INSM2, IRAG2, IRF2BP2, IRF4, ITGA2B, KAT2B, KCNJ15, KRT19, KRT24, LANCL2,
LRP12, LRP6, LY75, MAN1A1, MBD6, MC3R, MFHAS1, MGAT3, MICU1, MMP28, MRPL37, MTMR14, MTNR1B, NELL1, NOX4, NTAN1, OR1S2, OTUB2, OTUD7A, OTUD7B, PACSIN1, PAN2, PARP16, PCDHB5, PCDHGA2,
PDCD1LG2, PDCD4, PDE6B, PDGFRA, PDHA2, PDK2, PEBP1, PEX1, PEX5, PIK3R5, PLXNA1, PLXNA3, PREPL, PRKACA, PRPF6, PRSS48, PSIP1, PTGER3, PTPRF, RAB35, RAB6B, RBBP6, RBP2, RCSD1, RNF39,
SCN11A, SCO2, SEC23A, SELE, SENP8, SETBP1, SFTPB, SLC25A27, SLC30A9, SLC39A13, SLC4A2, SLCO4A1, SLX1A-SULT1A3, SLX1B-SULT1A4, SNHG29, SRM, SULT1A3, SULT1A4, SULT4A1, TAS2R4, TBC1D2B, TCEA3, TLE1, TP53, TRAF4,
TRPM4, TTC23, TULP3, UHRF2, WNT4, XCL1, XCL2, ZCCHC3, ZNF345, ZNF496, ZNF672, ZNF707

Fitness decreased (165):
PISD, SPTAN1, JOSD1, CDK2, WBP11, RBM47, MAST4, DLG5, EIF2B1, CSE1L, CASP2, EXOSC8, RPS6KB1, PSMD7, POLR2G, KRR1, PSMB7, PTP4A2, GPN3, AP2S1, ISCU, HLX, CHFR, EIF4E, CDKL4,
KAT8, SCAP, DHX37, VRK3, RPS25, ZNF407, SSRP1, EXOSC1, MAN1A2, PSMB5, PEX3, EHBP1, RPP40, EGLN1, CTNNBL1, MAGI1, AHCYL1, FCGR2B, METAP2, LHX8, SSB, CTSD, WWOX, USP9X, HNRNPK,
WDR83, ARID1B, SHOX, TIPRL, MLKL, HABP2, OR7C2, SREBF2, ABCB7, CHD1, POLE, GJA1, SF3B3, NR5A1, SNX15, PLOD1, SIRPA, VCP, OAZ1, GPR135, UBE2D2, PGAP1, TUBGCP3, PURA, VPS29,
KDM1A, CLCA1, PSMA4, DAG1, EWSR1, TRAPPC8, ATP5F1C, KPNA3, ADAM29, MAPK14, TNIP1, CCNDBP1, ZNF143, PSME1, AZIN1, HNRNPA1, PPP1R8, TSPO, CCDC169-SOHLH2, HNRNPA1L2, NUP205, MDM4, URI1, RAB14, AQR,
NEK2, FCGR2C, SLC5A11, OLFM1, RAN, MAT1A, NUTF2, GREB1, SHOX2, GPR19, DNAJA3, LPAR2, HNF1B, CDC5L, TRIM27, TXN, UTP4, FRMPD2B, CCNA2, NUP214, PHKG2, CSF2RA, ZNF236, RPS6, STK38L,
TSG101, NUP54, PSMB1, RASSF2, CCAR2, ETFDH, PIK3CA, NFATC2, CDX4, PAX8, PLAGL2, HNRNPA1P10, DNAJC10, LOC442028, MXRA5, PHACTR1, ZNF460, TOMM40, MDH1B, PRSS2, SOHLH2, SMARCA4, PAK2, POLR2A, METRN,
NUP98, UBE2J1, NR6A1, SORCS3, DDB1, POP5, PRKCI, RBX1, NECTIN4, LEO1, DCTN1, CASP8, NIFK, BRIP1, ZNF454
